UDP-galactose transmembrane transport
Dictyostelium discoideum, Gene Ontology annotations

The process in which UDP-galactose is transported across a membrane.

Identifier: GO:0072334
Synonyms: UDP-galactose membrane transport
Parent terms: is a pyrimidine nucleotide-sugar transmembrane transport
Aspect: biological process
Evidence codes: IBA biological aspect of ancestor

Genes annotated directly (1):
- DDB_G0288929 (hypothetical protein): involved in, IBA
